Organism: Homo sapiens
Source: miEAA, GO Annotations indirect mature

microRNAs (21):
hsa-miR-23a-5p, hsa-miR-1-3p, hsa-miR-651-5p, hsa-miR-381-3p, hsa-miR-23b-3p, hsa-miR-206, hsa-miR-186-5p, hsa-miR-648, hsa-miR-342-3p, hsa-miR-595, hsa-miR-23a-3p, hsa-miR-218-5p, hsa-miR-4266, hsa-miR-6888-5p, hsa-miR-221-3p, hsa-miR-130a-3p, hsa-miR-222-3p, hsa-miR-1298-5p, hsa-miR-200a-3p, hsa-miR-20a-5p, hsa-miR-636

microRNA set: positive regulation of morphogenesis of an epithelium (GO:1905332)
